GO term: G protein-coupled receptor signaling pathway coupled to cGMP nucleotide second messenger
Species: Sus scrofa
Database: Gene Ontology annotations
Description: The series of molecular signals generated as a consequence of a G protein-coupled receptor binding to its physiological ligand, followed by activation of guanylyl cyclase (GC) activity and a subsequent increase in the concentration of cyclic GMP (cGMP).
Identifier: GO:0007199
Synonyms: G protein signaling, coupled to cGMP nucleotide second messenger; G protein signalling, coupled to cGMP nucleotide second messenger; G-protein coupled receptor signaling pathway coupled to cGMP nucleotide second messenger; G-protein signaling, coupled to cGMP nucleotide second messenger; G-protein signalling, coupled to cGMP nucleotide second messenger; GPCR signaling pathway via activation of guanylate cyclase activity
Parent terms: is a G protein-coupled receptor signaling pathway, coupled to cyclic nucleotide second messenger
Aspect: biological process
Evidence codes: IMP mutant phenotype

Genes annotated directly (1):
- GPR3 (G protein-coupled receptor 3): involved in, IMP (occurs in oocyte) PMID:22685609
